Organism: Homo sapiens
Source: Harmonizome dataset JASPAR Predicted Human Transcription Factor Targets 2025
Set type: transcription factor
Association: target gene-transcription factor associations predicted using known transcription factor binding site motifs
Measurement: association by computational motif search

Genes (2500):
H4C15, H3C7, KRTAP6-1, H2AL3, ENOSF1, KRTAP6-2, SLC39A13-AS1, CAMK2A, TSPY10, IL1RN, HABP2, ATP13A1, KRTAP20-1, MAPRE3, MZF1, CROCC2, ADPGK, KRTAP6-3, CTAGE8, LRRFIP2, BUB1B-PAK6, CDK8, TOX4, SAPCD1, PACRGL,
NID2, CNPY1, MRPL42, OPN1MW3, RBM14-RBM4, ZNF678, GABRA2, ART3, CT45A8, MMAB, PPAN-P2RY11, METAP1, SFXN1, SSRP1, PBX3, ATAT1, PMEL, MYT1, JAM3, ING1, CFAP47, ZNF764, MYO1E, CFAP73, ABHD2,
STATH, GATM, AFG2B, HSPB7, ECM2, MITF, ARIH1, TFF1, SCAP, KCNJ5, ATAD3A, SMIM39, OR7D4, CHURC1-FNTB, ZNF577, MYBL1, EHHADH, SASH3, SLC24A4, ZNF736, TRIM6-TRIM34, GAPVD1, HNF1A, CNOT6, PSME3,
MYO19, CCNB1, SCML4, ALG10B, PRR9, SLC38A9, GLI3, DIO2, SELENOM, PCDHGA5, GP2, HNRNPA0, CYTH4, NSG2, THAP10, BCL11B, LMLN, DRC9, TSPYL5, PHF20L1, TMEM161B, SULT1C4, CAND1, BLVRA, ANKIB1,
KRTAP21-1, STRN4, CAPZA3, PLCZ1, H3C13, SNRPD2, DDX56, ARL13A, GPR42, PTPMT1, MTMR9, HSD17B8, P2RY4, KRTAP19-1, DNAI7, LRBA, PRSS58, CCZ1B, SLC15A2, RFX1, ASB5, TRAK2, CELF1, CRB2, DNAJC5,
CT45A10, KCNMB3, HSFY2, PLIN4, ORAI3, ZNF287, SPATA17, SMG7, MVK, C5AR1, ELP3, B3GALT5, LRRC74B, SPAG16, SLC4A2, RAB36, PCSK1N, PUM1, RBP1, PDZD2, HOATZ, SLC2A12, P4HA1, TMEM276-ZFTRAF1, TRIM2,
PDE4A, IFT70A, NIM1K, TOR3A, DHRS4, SOX30, TREX1, SPINDOC, SCGB1C2, ARHGEF40, TIMP4, RAPGEFL1, CDADC1, CPA4, BMF, ETDC, RSPH1, SLC25A28, CYP3A7-CYP3A51P, TTLL13, CDK5RAP2, SMIM36, TSPAN18, CFAP141, ARHGAP9,
CCDC81, FHIP1A, ECSCR, CHRNB4, OR13C5, PPP1R17, KBTBD4, MC3R, C1QTNF9B, GCSAML, ASXL2, ADISSP, ADAM21, SYNJ2BP, SYNJ2BP-COX16, TEX47, QSOX1, SOCS4, LINC02560, GTF2E2, ANKS4B, KLF9, CLPB, APOBEC3D, DHX37,
ZFHX2, THTPA, EIF4A3, SMYD1, PADI6, ANKRD53, ZNF622, NUDT19, RGS1, KRTAP25-1, CLRN2, EIF5A2, KLHL38, BPNT1, DYNLRB2, SEC16B, FGA, GOLGA6A, C1QTNF5, PGAM4, DTX4, TSTD1, COX11, STXBP4, ANGPTL3,
SLC16A3, KRT76, DARS1, SCYGR4, TTLL10, FAM234A, H2BC4, ZNF615, HES3, MYL2, SEC11C, DNAJC5B, PLPP6, VENTX, FXYD5, SRSF9, FOXO3B, SPATA7, PTGES2, SPRR5, MORN2, DHX57, SNTN, RPL34, SOX6,
RGSL1, SUN5, DMAP1, PDE6C, CPA6, SLTM, PDHX, COL21A1, MED14, ESCO2, PCDHGB5, VN1R2, LYRM2, ANGPTL5, FBXW2, DOK1, ADGRG3, TWNK, FCRL6, TXNDC15, ATP2A1, SRSF1, ZNF711, ASIC3, NEURL1,
SPSB1, KRIT1, TRRAP, APOBEC3G, PGR, YIPF6, ALPP, TDRD1, MRPL47, NDUFB5, KRTAP19-8, RBM15, SLC35A5, HSFX2, ARHGAP29, FFAR3, SLC19A1, CES4A, GALNT2, TANK, CD7, ATG9B, ZNF148, SLC25A18, GDNF,
CFAP53, SLC9A7, FTHL17, SPICE1, VLDLR, HTR3C, CCDC28B, GK3, SCG2, GLO1, ALDH1L2, PODN, RTF2, COX6C, HOXA1, BTN3A2, XIAP, SUGT1, ART4, FAM90A23, FAM90A7, FAM90A12, FAM90A11, FAM90A24, FAM90A22,
ZC2HC1C, SNCG, MMP21, ITGB8, NEU3, SFTPB, FAM185A, CD99, POTEF, KIFBP, UGCG, POLK, PVALB, GNG2, SLC22A6, CRIPTO3, BOD1L1, GJD3, HOXD4, DNASE1L2, IL18, GALNT18, UBE2Q2, DEFB132, KCNH8,
UGT1A7, LGALS7B, STX3, CACNA1C, ARLN, RNF215, URB1, TOMT, ERC2, NOTCH2NLB, SIRPB2, ARMS2, STPG3, CFAP97D1, CTSC, KCNA10, TAS2R16, LGALS3, TMEM18, SREK1, ASDURF, HHIPL2, GDI2, FSTL5, NHS,
STH, CCDC192, PYROXD2, KIF3B, UBAP1, ERICH3, FGFRL1, TAF4B, RARRES1, OSMR, ITM2B, SGK3, KRTAP5-11, RAB24, NDUFS3, OR12D3, OR10V1, ARMC12, THAP1, SRMS, APOD, NAP1L3, MS4A10, MUTYH, ACACB,
LMO2, KCNE1, MS4A2, FAHD2A, PFDN4, DPEP2, RNF123, CDK18, PWP1, MYCBP2, BACE2, KRT3, SPINK2, HSFY1, LCP2, HRNR, BTG4, TIGD7, RSPH3, CT45A7, IFTAP, TMEM116, SMARCA2, ADGB, APH1B,
ASPDH, JOSD2, MINK1, CWC25, CDK2AP2, GTF2F1, RIN1, LSM6, ID2, PHC2, SYT5, CFAP45, TREML2, ZNF775, RTP2, TMEM95, SQLE, ZNF584, CYSLTR2, MPHOSPH9, ESYT1, ZC3H10, RIIAD1, SNW1, HSPH1,
IFT70B, SIK3, DNAAF3, CFAP119, TOR2A, CCDC34, ENDOV, CCDC30, PPIL6, GPR135, TCP11X2, BRAF, HTR4, GNG3, RETN, APOBEC4, CDKN1B, DLEC1, KCNK16, RAB44, CLCNKA, NPIPB13, AQR, POLD2, KCNA5,
HYDIN, PLIN5, RUNDC3A, NBAS, CEP135, MIA3, COL6A2, DUSP11, ZIM2, PEG3, OVCA2, RESP18, TMEM67, CALR3, ATP2B3, CD83, HOXC4, CLDN20, FLACC1, SBF1, PBX4, DNAJC28, TTLL1, ZNF730, LRRC70,
DERL3, KIAA2012, DUSP18, TUBE1, PON1, CFAP157, TOR1AIP1, TMEM123, SOAT1, YTHDF3, PCF11, IFT122, EPN1, FAM227A, CBY1, NR2F6, FSIP1, CD68, SH3D19, MMP1, FPR1, TGFBR2, PRM2, NAA40, FAM107B,
MRPS33, VWA7, KRT17, PCDHB11, RTP5, SPAG17, CDK7, SRFBP1, PCNX4, TRIM42, GALNS, CCNL2, MUC15, ZFP90, MICALL1, GPR18, EPCIP, ZNF814, DNAJC24, DCDC1, SNAPC1, QPCT, MORN1, USP48, CDY1B,
CDY2B, CHRNA1, USP54, CCT2, MINDY4, DOP1A, KDELR2, SMPD2, CACNA1F, SIX6, PNLDC1, SSBP3, NAT8, HNRNPH2, SLC35F6, CENPA, SARM1, ARHGEF12, PNLIPRP3, LRRIQ3, FPGT, FPGT-TNNI3K, CEMP1, JAML, UBXN4,
WASH8P, CDKL3, ALS2, RHOXF1, ZNF793, TBPL1, CAMKV, LAPTM4A, SSMEM1, FAM81A, CARD6, SPIN3, SVEP1, CEBPZ, NDUFAF7, FAM161B, IL18BP, CD1B, GSG1, USP14, DYRK2, LRP11, METTL5, BRIP1, DUSP28,
ZNF774, TEX51, NUDT22, VWA5B1, FGF13, DMXL2, MFSD6, RNF40, SMARCAD1, PIK3IP1, RALGAPA1, KRT7, PYDC1, MMRN2, STRIP2, TRMT9B, CERS6, OARD1, PPP2R2B, CALCB, NSFL1C, NOL12, MEF2D, EMC9, PEX11A,
WDR93, RAB7A, VHLL, KRT33B, CPB2, LRRC34, LRRIQ4, MAN1B1, SRCAP, LRIF1, MTFR1L, CCL1, HSD17B4, COLEC12, KRTAP11-1, LMNB2, HSF2BP, TMEM169, TMEM260, ZNF500, PLPPR4, EVI5, SH3BGRL, SLC44A1, OR6P1,
MARK2, GPR3, SMTN, MOK, ADGRA1, ANKRD2, TROAP, E2F3, ARMC10, NIPAL4, SMPX, MAP3K21, TNMD, ITIH2, CTAGE1, XKR5, CIB1, GK, TIGIT, SSX7, CYB5D1, ZMAT4, DEFB124, FRA10AC1, GCC2,
MRPL54, PRSS48, TMEM232, SMIM46, ZNF132, TP53, CYP7A1, HLA-E, PHF8, OR4C12, MYOZ3, TACR1, PPP1R3C, ZNF599, GRM5, RAB28, USP25, TMEM35A, OR6C2, ZNF93, SLC36A1, OR9A2, GOLGA6L10, ZNF664, OR2S2,
CENPV, KLHDC8A, FAM170B, AMN1, CYP3A4, TBC1D10B, MYL11, GET1, VSIG8, CRISP3, NARS1, HSPA14, CDNF, MSANTD7, KRTAP5-1, C1QTNF9, PTGFR, CYP4A22, ADAM19, ANXA13, VPS26B, TOR1AIP2, C1S, ANGEL1, TENM1,
RAD51, EIF5AL1, PNKD, CHPF2, THG1L, OR5AU1, USP46, TNFAIP1, IFT20, SNX5, ENTHD1, ARHGEF7, HPCAL4, AGO3, ZMYND11, PEMT, OR4F6, MYOG, ARRDC4, CACNA2D4, KCNK2, H3-4, CNFN, APOOL, CLEC4F,
POLR2M, RHEBL1, CHURC1, PLIN1, ATG12, GART, HEATR6, RFC2, GOLGA6L9, TAX1BP1, SPACA5B, CSDC2, SPAG6, SLC22A12, NFE2L3, LDLRAD1, FAM217A, OR4C15, CFAP65, TSHZ1, ZNF684, LMNTD1, FCGR2B, ZBED2, THRAP3,
AKTIP, CATSPER2, TBP, LAMC2, ZAN, NOP16, OR3A3, ABHD4, DUSP13B, LRRN2, TAS2R9, CLEC3A, NKD2, EEF1AKMT3, HMGCR, CNBD1, DIPK1A, WDR59, NACA2, AADAC, CFAP77, PDE6D, SIM1, CTAGE15, TM9SF2,
ASTE1, NRIP3, CTAGE9, CTAGE6, FDXACB1, MLANA, GPRASP1, NEU4, FAM25G, PDE1A, GRB7, TTR, GRAP, PHKB, TRMT1L, WFDC6, BICRAL, SPPL2C, KRTAP22-2, AREG, EPHX2, BCL2L1, HSPBP1, CPLX2, KLHDC9,
OR52E8, GUCA1ANB-GUCA1A, STK26, HSFX4, PLEKHS1, PRKG1, IPO5, MCRS1, PRPF40B, SDR42E1, SEPTIN7, MRGPRX1, SPNS1, IAH1, ESR2, ATP11C, PERM1, POU2F3, ACD, TMED10, CACNA1A, IQCB1, KRTAP20-2, PLIN3, PLEKHA2,
PGBD4, FBXO22, MICALL2, CCDC148, PKP4, DTWD1, FAM227B, JMJD6, ADORA3, KCNK7, MOGAT1, YY1AP1, BBIP1, SLC30A10, HSD17B14, MB, RAB39B, SEMA3C, MEOX2, GPR39, LY6G6C, KCNT2, EDEM3, PPY, SLC2A7,
ALOX12B, KRABD2, DEGS1, ACSM4, LCE3A, SH3GLB1, CLDN17, CD163L1, PARK7, DPH3, OXNAD1, WSB2, GRID2, ZPR1, PYGO2, CBLN2, GJD4, DEFB107A, LMO3, TNR, YJEFN3, DIAPH2, TMEM81, FAM221A, ERBB2,
APOBEC3F, CHCHD4, TMEM43, USP27X, SRXN1, HAPLN2, HLA-DRA, PALM3, ULBP1, HDAC7, NAGLU, CORO7-PAM16, FASLG, SLC49A4, GSR, GABRB3, ZNF23, STYXL2, VAPA, RSPRY1, PSME3IP1, LRRC49, CMA1, CBLL1, NUP93,
UBE2C, ATAD3B, CCDC196, CACNA1E, MON1B, TMEM154, CIPC, PSTPIP1, EVI2A, CDC50A, CYP3A43, ACER2, ZNF543, OR4F15, BMX, CKAP4, PITX2, FMN1, KIFC1, ATP13A3, RGPD1, UPF3B, GMNN, CCDC80, CDH19,
AKAP13, FCRL3, DNAJC13, TEP1, FUT6, MFSD2B, CDYL, DIPK1C, LCE2C, GDI1, ZNF404, ERCC4, CRISP2, ZDHHC3, POU2AF1, MPV17L2, SDF2L1, SCYGR8, PYROXD1, DEFB107B, MICAL1, HTRA1, DMBT1, SCART1, SCYGR2,
UBAP1L, COX7A2L, TMEM140, MRPS35, SINHCAF, TMPRSS12, PTPRQ, SEMA3A, ZFP3, SLC29A4, VASH2, TASOR, SPACA7, TAB3, EID1, ZPBP, LCK, SLC38A3, ORC6, BCL2L10, CRH, LDHB, SLC15A1, PSMF1, CHMP4B,
HSD3B1, DMRT1, UBA5, GKN1, SKIC8, SMIM3, IL12B, ATP1A4, WDR87, CCDC97, ADAMDEC1, MPP2, SNX3, DUSP4, DNAAF10, MBD4, ZNF517, OR4M2B, FYCO1, RDH13, PCOLCE2, IDH2, ZNF479, ADARB1, QPCTL,
NAB1, ALKBH5, ROPN1, RPS4X, ZNF563, PTER, SSX5, FCGR1A, MICAL3, PACSIN2, EIF3C, DNAJC30, BUD23, DIDO1, GYS1, RUVBL2, PRPF38B, ZNF263, KLHL9, VEPH1, OR2AG1, TRIM51G, CA4, OR2D2, MUS81,
SLC22A5, JAK2, SLC2A14, DNAJC25, DNAJC25-GNG10, EMC6, TAX1BP3, CEACAM21, OR52N2, TRARG1, ADGRE1, ZNF318, RAB11FIP1, MAP2K7, TUBA3D, TMED6, DNAJC3, COQ10B, RAP1B, AADACL2, SPOCK2, LPCAT3, CLRN1, BCAT1, CECR2,
CLINT1, GMFB, TMEM186, BARHL2, CYP4F11, TRIM56, KRTAP10-11, TTC33, TRPV2, NKIRAS2, ADM2, PPFIA2, OOEP, OR2A1, DPM3, COPB1, GPNMB, SLC38A1, RFX7, TAS2R41, ZNF674, LOC102724023, MAP3K20, IARS2, ADAM8,
NPSR1, DDX20, HAVCR1, H2AC11, ZNF18, POLD4, PDZD9, GOLPH3, CSNK1G1, OR13C4, LENG1, EGFR, CXXC1, PLA2G2E, SLC6A2, TEX261, EID2, MAGEB3, ROPN1B, UBE3D, DNAL1, HS2ST1, SELENOF, DEFB134, RNASE1,
RNASEH1, TSPAN7, SMIM35, POTEB3, MRLN, SNX1, CIAO2A, RERE, TNFSF10, MISP3, DHX40, OR52P1, UTP4, XRCC4, SAA2, KRTAP3-1, MCRIP2, PNLIP, PHLPP2, ZPLD1, ABCB7, UPRT, ANO7, DBR1, DCBLD1,
KTN1, GFRAL, NAIP, GOLM2, NPRL2, MICU3, TRIM61, KLHL15, IFNK, LRCH3, OTUD5, FBF1, DNTTIP2, CHRM3, EVA1C, CSF1, OR2A42, MOB2, MAP4K2, CCR2, TAS2R60, TMEM190, OLFML2A, NUF2, FOXS1,
MAP10, SKA3, MRPL57, KCNN4, GGTLC2, MMP7, ANGPT1, KBTBD6, LHFPL3, CBX7, ZNF770, SLC36A3, DNASE1L1, SPANXN4, KRT86, SMIM18, CTSO, SLX4IP, TMEM220, PDGFRB, LAMA4, CCL11, RCBTB1, NPIPA2, CENPVL1,
IGFL1, KCNE2, LENG9, SS18, ZNF454, MNAT1, PELI2, UBP1, KLHL32, ARTN, NTNG2, COL20A1, POLR3H, ICAM3, EVI2B, BIRC3, VANGL2, OGFR, TARP, KRTAP12-3, RAB33B, DONSON, ARL6IP4, FIGN, EIF3G,
DYNC1LI2, UROD, HECTD3, TMC1, PCDHGA10, USP17L3, USP17L7, USP17L8, BTBD1, THSD4, MAMLD1, TIMM23, TIMM23B, SH2D2A, OR2T35, GPR137, TOGARAM1, VPS37A, RB1CC1, DRICH1, TM4SF1, IKBKG, GDF10, SPEM2, GNRHR,
USP5, PTPRM, EPX, CLEC20A, PGAP1, CETP, STON1-GTF2A1L, PTTG2, ETFRF1, H4C7, MLLT10, CACNA1S, AGMO, TPPP2, SLC10A2, UBQLNL, PAX4, ABCA6, CDHR3, TBCA, ATXN7L1, HSBP1L1, DEFB106B, SREBF2, SAYSD1,
NDUFA12, CLIP3, LSG1, PFDN6, PPEF1, FAM24B, IL31, TLL2, MRAS, PITRM1, SLC22A7, WDR26, AGR3, ADGRL4, SDCBP, RASSF4, NANOGP8, OR5K1, IL7, TRA2B, CCDC89, UTS2B, TBC1D10C, MOGS, TGM6,
PEX7, TPD52L2, SPINT4, CCDC62, DNASE2B, KLHDC7B, LACRT, MFSD1, LIPM, CLDN5, TEX9, DRD3, CPED1, B3GNT2, TMEM171, POLG2, GGNBP2, ASAH2, CEP126, OR1A2, FAM9A, ATP4B, P4HTM, SV2A, MAPKAPK3,
FAM90A15, FAM90A20, FAM90A5, FAM90A13, FAM90A14, FAM90A3, TBL1X, MT1A, CYP2F1, SH2D3C, KCNRG, IFT81, UNC5D, OR10T2, RNASEK, TSC22D3, NCAPG, SPATA31D1, FEZF2, OR7A17, PROM1, WAC, CCL4L2, NQO2, AMDHD1,
RIPK3, CCL26, RBFOX1, PDK4, CLN5, ZNF346, UIMC1, CACNG1, CD34, VASN, SPANXA2, SELENON, APLNR, MXRA5, COQ8A, KRT28, GAS2L3, CCDC150, EPDR1, PRSS36, ARL14EPL, SUN3, MKRN2OS, CLCNKB, MADD,
H3-3A, WWP2, SAMM50, OR5D13, GSKIP, ATG2B, SNRNP27, S100A12, GPR21, MMP2, TGFB2, TMED9, UBD, LRRC53, KCTD18, TRPC4AP, SEC31B, H1-2, IRF2, TAFA2, SCIMP, DNAJB8, SLC34A1, ABHD12B, TMEM38A,
OR6B1, ALDH1A3, GASK1B, OPN3, KNL1, CLSTN1, OR52L1, PCDHA4, A4GNT, OR1N1, MORF4L2, MMP10, HOGA1, KYAT1, FAM133A, SLC5A10, KRT15, DNAJC12, PNISR, CEACAM6, GALNT1, LRG1, RNF39, BIVM-ERCC5, BIVM,
FUT9, IQSEC1, CADM3, SLC30A1, RBMY1F, RBMY1E, RBMY1D, CNTLN, PEDS1, ELOVL3, IFNG, RIN2, FAM20C, FKBP4, CA7, FBXO21, CTDSP1, SMAD3, MGME1, OR1N2, MROH5, CLIC5, ARHGAP23, LRIG2, ZNF35,
PARVA, NFRKB, POLR3B, LINC02210-CRHR1, IDO2, ATP6V1G3, PNPT1, RTKN, PARP14, ABRAXAS2, PCDHGC3, WDR77, PLEKHG4B, ICAM2, MOCOS, PGAP6, USP34, OR8H1, PIKFYVE, HPGD, ZC3H8, RBM19, RABL3, PRR20G, C4BPB,
SYS1, CEP112, AGPAT4, MARCHF10, PLEKHG5, ZSWIM1, ETS2, HS1BP3, PPP1R21, MORN4, DNAH1, MAP6, KCNJ9, ZFAT, ITFG2, COQ6, JMJD8, CCDC184, CIB4, AGAP2, AKAP6, RTP1, ZNF473, CHRNA4, HIC1,
MAPK10, EFHD2, PPIE, CADM1, TEKT1, EFCAB12, AP1S1, RPL35A, WFDC3, DNTTIP1, GPA33, RAPGEF4, CEP295NL, HSP90B1, LY6G5C, PHTF1, ZNF497, CFAP36, FAM221B, GLT1D1, CCDC13, RPP38, KIF3A, RASSF7, CFAP276,
LIM2, LIN54, CSNK1G2, MYT1L, SIX3, NHERF1, NT5C1B-RDH14, MDGA2, POFUT2, CCDC191, NPHS1, PRSS2, SWSAP1, PNMA1, CCDC87, CCS, STX2, CXADR, LRRC27, ELMOD2, THNSL1, GOT1L1, UBXN6, DNAH5, REXO2,
PRSS54, GINS3, MCM7, RND2, VAT1, TSPAN19, LRRIQ1, LTV1, AHI1, EAF1, IRAK1BP1, DNAH2, AP2S1, SENP1, SPAAR, POMZP3, HIGD1B, BTBD19, LIPJ, PNMA8A, PNMA8B, DCTN3, TMEM231, CLXN, COL6A6,
HMG20B, HSPA4L, SPEM1, C1QTNF2, TCP11X1, ZNF837, CFAP251, ZSWIM2, KLF4, ODF2L, ABHD1, ZNF546, CCNI, DXO, CDH23, P3H2, RAB8B, PPIL4, CLEC18B, TKTL2, XPR1, DLL1, DYNC2I2, ARID1A, SHANK3,
RTL6, NLRP2, DPYSL5, AAGAB, SRL, SEPHS1, DPEP2NB, CDKN2D, CIMAP1C, MYG1, RBM18, PRR29, IZUMO3, DUSP3, TUB, OR1Q1, KIAA1671, SNX25, DCAF15, LDAF1, GFER, ANGPTL6, CCDC74B, VCF2, NBR1,
BRCA1, LRRC10B, HSPBAP1, SLC17A6, TCEAL6, IL11RA, KCNK18, PDIA6, PHOSPHO2, KLHL23, CFAP210, TIGD4, IRAG1, DRC8, NPHP1, NPEPL1, ACOD1, ZDHHC11, DHX16, FTCDNL1, CCDC198, CALML4, TRIT1, E2F8, CIMIP4,
KNOP1, RUFY2, PFDN5, IFT56, LONP1, CATSPERD, CMKLR2, PRKAA1, UQCRB, TMEM270, ABITRAM, CIMAP2, ZNRD2, CEP162, NEB, LCLAT1, TNFAIP6, ARL2BP, SUPT20H, NUP62CL, DNAAF6, GRWD1, CCDC83, OR6M1, CPEB2,
MARVELD2, NXNL1, TRUB2, WDR35, DNAJB4, DYNC2H1, OR4D2, TNNI1, CFAP144, NUP42, FOXJ1, AMER2, SMKR1, ADAM20, ETF1, SPAG4, MAT2A, SGSM2, ERVFRD-1, KRTAP8-1, CACUL1, TNIP3, MIB2, TRIM5, OR56A3,
RNF14, OTOGL, BRD3OS, CNGB1, GOLGA8R, GOLGA8O, GOLGA8K, AMZ1, TYW2, ULK4, NECAP1, CIROZ, NKAP, FTMT, SHISA2, MAGEH1, FAM50B, ZDHHC22, RAB4A, DAGLA, FAM184A, SHBG, QTRT1, ASCL3, ANKRD28,
DNER, SIPA1L1, SLC25A14, DPP6, TMED5, ARHGAP30, HEPHL1, OR13C2, REEP2, VPS39, KRTAP19-4, CDSN, SLC39A10, OR10K2, TOX, TTC5, SPATA6, RMDN1, CPNE3, OR51I2, PDE1C, DNTT, SACK1C, SMIM38, RGS14,
TICRR, TNRC18, ANKS6, OR7C2, OR11H6, CYP26C1, GTF3C1, KATNIP, PFKFB4, TAOK2, ZNF641, JAM2, ANKFY1, UBE2E2, SNRPA1, OSCP1, DZIP1, SIK2, GPR132, ZNF772, OR2J1, SLC25A38, RNF5, LY75-CD302, INTS8,
NQO1, ZNF302, SCGB2B2, SLX9, LCE7A, ACAD11, SLC35A3, MYOM3, TMEM209, LCA5, P2RY10, OR5A2, UGT1A6, MTRFR, SNCAIP, COPS2, GALK2, DUSP6, FBXW10, HNRNPF, SSBP2, IFT52, SGO1, BET1, CHCHD6,
ARFGAP3, FAM184B, FNDC9, FUNDC1, GSTZ1, POMT2, MEX3C, PCSK4, REEP6, FIG4, GK2, TSPOAP1, ZNF184, FAT2, EPC1, UBE2Z, C1QTNF12, HMGA2, PDGFB, TPD52, DNAL4, CAMK1D, TEX2, ATXN2, TRIM64C,
ABTB1, DDX3X, GARIN6, TIGD2, FAM13A, ZNF304, SPMAP2L, YIPF3, MLEC, MCC, ACTRT2, SORBS3, ALKBH4, LRWD1, ZNF808, OTOP2, USH1G, GLCE, U2AF2, ANKRD42, OR2T11, GH1, ZNF749, ELP4, IMMP1L,
WDR38, DNAH9, GAL3ST3, PITX3, TUBB2B, AOPEP, FOXE1, SPATA4, PPP1R2, KRT5, CALML3, SPZ1, FBXL13, HDAC2, DIPK2A, RPF2, OR51A2, RNF135, REG3A, DMWD, FMNL3, ARFIP1, CRLF2, EIPR1, VCF1,
TRIP4, PCLAF, CCDC175, DCBLD2, OR2AT4, BCAP31, LIAT1, PGA5, TLR10, CST7, POLI, MXI1, CNKSR3, BCO2, TUBG2, CNN2, INSL6, TLE7, ARID4A, ARMH4, TYK2, CAAP1, DEDD, CFAP298, CFAP298-TCP10L,
ZKSCAN1, CCNYL1, APOC3, GABRG3, GNG11, SND1, OMP, CACNB2, TRMT10A, MTTP, KRTAP4-11, PSMA6, CDKL2, GLI1, ROS1, CD2, ALDH1A1, SEZ6L2, TRDMT1, CEP131, SLC17A8, MYH3, MCCC1, TRAF3, NEK10,
RAB40B, ITPR3, CFAP418, DYNLT4, KRTAP29-1, NCSTN, COPA, ZRANB1, BANF1, EIF1AD, SOWAHD, CRIPT, SPMIP11, GPHB5, PCDHA3, RNF44, FAM237A, MXD3, ARHGAP11A, OR6C70, SHKBP1, TMEM31, ODAD3, RASGEF1B, CEP41,
NELL2, MYH2, MAP9, RCN1, HRAS, TIMM21, AKAP12, KLF8, MAB21L3, AGGF1, MKS1, AIF1L, OSBPL2, KRTAP19-6, SUN2, SLC32A1, IKBKE, SFRP4, IL17D, HYAL3, NAA80, NIT2, DMAC2, NUTF2, CHST14,
NUTM2F, RSPH4A, FUT5, KRTAP4-8, ALDH6A1, WDTC1, VWA3A, ARMC9, SORBS2, NAGS, ZNF165, SNTB1, RRP1B, FREM2, DOC2A, SCYGR5, GADD45A, MAP2K5-DT, CNTN4, UGT2A3, DCAF7, DENND4C, SYT15, LMTK1, LEPROT,
AP2A2, SSX4B, RPL22L1, DSG3, ANO3, CAPN6, IFT57, ERCC6L2, WDR7, P2RX6, NME7, BLZF1, GLOD5, HTR5A, ZNHIT2, TM4SF4, SLC2A13, IPO4, SHF, ERVV-1, AKR7L, MRPL10, LRRC46, SLPI, FGD5,
ARPIN-AP3S2, ONECUT1, HINT1, SAXO2, EFL1, CFAP107, CD40LG, TBXAS1, GOLGA8T, GOLGA8N, GOLGA8H, GOLGA8J, SRPK2, EML6, UBE2D4, URGCP, TRPV3, NDUFV1, ELMOD3, RETSAT, KRT80, ANKRD55, TPCN1, DRC10, PIWIL2,
TOPORS, ADIRF, KCNIP1, GCLM, GOLGA6D, GOLGA6B, NDUFA5, KLF1, FAM153A, PTBP3, TXNL1, OR2J2, LRRC74A, EVA1A, CLRN3, NLRC3, NPIPB5, TFIP11, ANKRD44, GRPEL1, OR51A4, DPY19L1, TOB1, CYP2J2, ENTPD5,
BBOF1, CD33, SULT6B1, CDK2, GLB1L2, PPP1R2C, GOLGA6L4, MT1B, CIITA, GEMIN8, CENPS-CORT, SHROOM3, UBE2B, EPB41, PDE11A, MYH11, PBK, AKR1B10, SEPTIN11, FBXW10B, MSTN, STMN4, PTPN1, ZSWIM3, TMEM134,
CSMD3, ITGA7, ABCE1, ZSCAN23, OLFM2, GPR146, TSPYL1, PLCG1, MRC1, CITED2, IGHMBP2, MRPL21, EMILIN2, NFKBIB, ANXA6, ZNF391, H2AJ, KRT6B, KRT6C, KRT6A, C1QTNF8, ARL14, ZNF607, E4F1, AXIN2,
PARD6A, SF3B5, TSPY8, TSPY4, TSPY9, NFE2L2, NBPF4, CLDN34, GRID1, MIDEAS, JAK3, PBXIP1, SART3, UBE4A, CXCL10, USP17L10, CDK6, SERTM1, SAT2, SPRR2E, LIPT1, TSGA10, NIPAL1, ELMO2, RASGRP1,
FRMPD3, ITIH3, RPS3A, UHMK1, CALHM2, RNF6, MBNL2, NCOA6, KRTAP5-3, CLCA2, ANKRD36, LTK, SLC4A3, SAMD11, MUL1, RAB40AL, FAM161A, LRRC1, SLC9C2, MTARC2, CSNK1D, SWT1, RAB11FIP5, MAGEA1, NPFFR1,
PRSS56, SLC25A21, OR10A5, LGALS13, LGALS16, AMELY, TENM2, WDR90, GABRA6, QSOX2, FZR1, SPNS2, PRDM11, TWF2, SSU72, NEK3, COASY, VSIR, C4B, C4A, POLR2J3, PRAMEF1, MANBA, COL15A1, LGALS12,
ZDBF2, PLS3, KIR3DL3, SUSD5, PRNP, ABHD17C, MROH9, JUN, CLASP1, PSMC1, KRTAP7-1, CENPL, DARS2, ENTREP1, ASS1, CBX6, ZKSCAN4, ZFAND2B, RPS6KC1, MPC1, GPD1L, SSX2B, CABP2, PSRC1, A2M,
DYRK1A, FAM236C, MLIP, ENTPD7, ANKRD37, KLK5, NEURL4, DEPDC7, DHRS7, SLC35F4, ENAM, WDHD1, TBC1D3G, DUT-AS1, A2ML1, USP19, NLRP6, LRP3, TECRL, RABIF, CALCR, TMEM135, H1-3, CDC7, PSMB6,
N4BP3, FRS2, DAW1, STRADB, SPINK14, HS3ST3A1, GPR6, NT5DC1, C5, ZSWIM4, HCLS1, ADAD2, GDPGP1, SET, SLC4A1, TERB1, MCHR2, CHORDC1, SACS, FDPS, SPMIP8, PBOV1, FGL1, POMGNT2, TSPAN32,
TMEM184C, DDR1, CYB561A3, SST, HIGD2A, CCM2L, FMO4, AARS2, ASH2L, RNF103-CHMP3, ZBTB40, ESYT2, PIAS3, SF3B4, OR8G3, LMBRD1, CACNG5, BRINP2, HERPUD1, EXOSC2, LRRC66, SNX19, PTPRB, DGUOK, NT5DC3,
HSPA6, ZFY, HSPA1A, HSPA1L, C1QTNF4, TEKT3, OR2T27, SON, P2RX2, LRIG1, ZSWIM9, TXNDC12, ADPRM, CRYGA, ZC3H13, NSUN6, WDR5B, ARL5B, CD5, VPS72, NISCH, OSBP, ROPN1L, NEIL2, FAM234B,
SYTL1, HOXD12, LCE1A, CFAP44, CRCT1, MAD2L1, SP9, YBX1, MLPH, HSFX3, ARPC1B, TRIM16, TCF7, PAICS, ARF3, RORA, RPGRIP1L, CATSPERG, BTG2, TNIP1, PCDHGA12, CCT8L2, PXMP2, CCDC50, TMEM151A,
LCE1E, TPPP3, FAM229A, COX16, LRGUK, MACROH2A1, OVCH2, TSPAN16, OR4A16, ANKRD33, DRAXIN, DMAC1, MEF2C, RLN1, YWHAB, CR1L, TPSD1, SUPT20HL2, TAF9B, TCHH, IL17REL, PKD1L3, TRIM51, NCAPG2, ZBTB41,
FPR3, CDHR5, TGM4, GOLPH3L, SYK, HUWE1, SERTAD4, DTD1, PCYT2, NUDT14, HOXC5, H2AP, CNTN6, ASB15, SENP5, HCCS, NAPSA, OR4K3, HR, DDI2, CBLIF, CGGBP1, PLEKHF2, CNOT1, SP8,
EPOP, IRF2BPL, MRPL30, OR4C5, LHX1, OR1L3, DLG1, ZFAND4, TBX10, FGFBP2, RIPK1, TNFRSF21, SMC4, CLEC14A, LEFTY1, UNC5A, ZNF530, FBXO43, REV3L, GZMH, LACTBL1, LRIG3, SLC2A2, EYA1, CLCF1,
CKAP5, TSC2, NTHL1, SLC60A2, KCP, TLX2, CYB5R4, PM20D1, LANCL1, LHFPL5, COG4, LCE1B, DAZAP2, GTF2B, KRTAP23-1, FCGR2C, NGLY1, CBLN3, ZFP91, FGFR4, PTN, ASB9, RO60, BBS5, SLC38A8,
LPAR4, RELT, GTF3C2, TUG1, MORC2, UGT3A1, NDUFS4, PLCXD1, USP11, OR2L2, PTPN3, PALM2AKAP2, RNF19A, HOXB5, OR4M1, PRND, TXN2, VPS35, DNAJC27, KRTAP13-2, ZMAT1, ADAM15, RPS6KA4, DGKH, SMG5,
TMEM79, TCERG1, SSC4D, PBLD, BOD1, MYO6, MDFI, CXCL9, PRMT6, LGR5, CIMIP2B, ZNF83, LYVE1, UBTF, FUCA2, SPRR2F, WDR17, GAS2L2, NUP98, ACTR1B, N4BP1, TMC3, RANGRF, UTS2, PF4V1

Gene list: RFX5
regulatory factor X, 5 (influences HLA class II expression). A lack of MHC-II expression results in a severe immunodeficiency syndrome called MHC-II deficiency, or the bare lymphocyte syndrome (BLS; MIM 209920). At least 4 complementation groups have been identified in B-cell lines established from patients with BLS. The molecular defects in complementation groups B, C, and D all lead to a deficiency in RFX, a nuclear protein complex that binds to the X box of MHC-II promoters. The lack of RFX binding activity in complementation group C results from mutations in the RFX5 gene encoding the 75-kD subunit of RFX (Steimle et al., 1995). RFX5 is the fifth member of the growing family of DNA-binding proteins sharing a novel and highly characteristic DNA-binding domain called the RFX motif. Multiple alternatively spliced transcript variants have been found but the full-length natures of only two have been determined. [provided by RefSeq, Jul 2008] (NCBI Entrez Gene Database, 5993)
Link: https://ncbi.nlm.nih.gov/gene/5993
